GO term: glutathione peroxidase activity
Species: Canis lupus familiaris
Database: Gene Ontology annotations
Description: Catalysis of the reaction: 2 glutathione + H2O2 = oxidized glutathione + 2 H2O.
Identifier: GO:0004602
Parent terms: is a peroxidase activity
Aspect: molecular function
Evidence codes: IBA biological aspect of ancestor; IEA electronic annotation; ISS sequence or structural similarity

Genes annotated directly (1):
- PTGES (prostaglandin E synthase): enables, ISS; IEA

Genes annotated directly: enables, IEA; IBA (5):
- GPX1 (glutathione peroxidase 1)
- GPX2 (glutathione peroxidase 2)
- GPX5 (glutathione peroxidase 5)
- GPX6 (glutathione peroxidase 6)
- GSTK1 (glutathione S-transferase kappa 1)

Genes annotated directly: enables, IBA; IEA (6):
- A0A8I3MQV8
- A0A8I3PNA7
- GPX4 (glutathione peroxidase 4)
- LTC4S (leukotriene C4 synthase)
- MGST2 (microsomal glutathione S-transferase 2)
- MGST3 (microsomal glutathione S-transferase 3)

Genes annotated directly: enables, IEA (6):
ALOX5AP, CP, GPX7, GPX8, MGST1, PRDX6
